Organism: Homo sapiens
Source: Human Reference Atlas ASCT+B tables
Organ: placenta
References: PMID:1697563

Gene markers (1):
- NCAM1 (neural cell adhesion molecule 1)

Cell type: uterine NK cell, placenta
Located in: endometrial stroma
